# GOBP_RETINA_DEVELOPMENT_IN_CAMERA_TYPE_EYE

Organism: Homo sapiens
Source: MSigDB 2026.2.Hs, GO biological process

retina development in camera-type eye

Members (94):
- ACTL6A (actin like 6A)
- ACVR2B (activin A receptor type 2B)
- ACVRL1 (activin A receptor like type 1)
- ATOH7 (atonal bHLH transcription factor 7)
- ATP2B4 (ATPase plasma membrane Ca2+ transporting 4)
- ATP8A2 (ATPase phospholipid transporting 8A2)
- BBS4 (Bardet-Biedl syndrome 4)
- BMPR2 (bone morphogenetic protein receptor type 2)
- BSG (basigin (Ok blood group))
- CALB1 (calbindin 1)
- CASP2 (caspase 2)
- CHD7 (chromodomain helicase DNA binding protein 7)
- CLDN19 (claudin 19)
- CLDN3 (claudin 3)
- CNGA3 (cyclic nucleotide gated channel subunit alpha 3)
- COL4A1 (collagen type IV alpha 1 chain)
- CRB1 (crumbs cell polarity complex component 1)
- CRB2 (crumbs cell polarity complex component 2)
- CYP1B1 (cytochrome P450 family 1 subfamily B member 1)
- DCX (doublecortin)
- DLL1 (delta like canonical Notch ligand 1)
- DLL4 (delta like canonical Notch ligand 4)
- DLX1 (distal-less homeobox 1)
- DLX2 (distal-less homeobox 2)
- DSCAM (DS cell adhesion molecule)
- DTNBP1 (dystrobrevin binding protein 1)
- FOS (Fos proto-oncogene, AP-1 transcription factor subunit)
- FOXN4 (forkhead box N4)
- FZD4 (frizzled class receptor 4)
- GPM6A (glycoprotein M6A)
- HIPK1 (homeodomain interacting protein kinase 1)
- HIPK2 (homeodomain interacting protein kinase 2)
- HPCA (hippocalcin)
- LHX1 (LIM homeobox 1)
- LRP5 (LDL receptor related protein 5)
- MED1 (mediator complex subunit 1)
- MEGF11 (multiple EGF like domains 11)
- MFSD2A (MFSD2 lysolipid transporter A, lysophospholipid)
- NEUROD1 (neuronal differentiation 1)
- NEUROD4 (neuronal differentiation 4)
- NPHP1 (nephrocystin 1)
- NRL (neural retina leucine zipper)
- NRP1 (neuropilin 1)
- PAX2 (paired box 2)
- PAX4 (paired box 4)
- PAX6 (paired box 6)
- PDE6A (phosphodiesterase 6A)
- PDE6B (phosphodiesterase 6B)
- PDGFRA (platelet derived growth factor receptor alpha)
- PDGFRB (platelet derived growth factor receptor beta)
- PER2 (period circadian regulator 2)
- POU4F2 (POU class 4 homeobox 2)
- PROM1 (prominin 1)
- PROX1 (prospero homeobox 1)
- PROX2 (prospero homeobox 2)
- PSEN1 (presenilin 1)
- PTF1A (pancreas associated transcription factor 1a)
- PTPRM (protein tyrosine phosphatase receptor type M)
- RBP4 (retinol binding protein 4)
- RD3 (RD3 regulator of GUCY2D)
- RDH13 (retinol dehydrogenase 13)
- RORB (RAR related orphan receptor B)
- RP1 (RP1 axonemal microtubule associated)
- RP1L1 (RP1 like 1)
- RPE65 (retinoid isomerohydrolase RPE65)
- RS1 (retinoschisin 1)
- SAMD11 (sterile alpha motif domain containing 11)
- SAMD7 (sterile alpha motif domain containing 7)
- SAXO6 (stabilizer of axonemal microtubules 6)
- SCAPER (S-phase cyclin A associated protein in the ER)
- SDK1 (sidekick cell adhesion molecule 1)
- SDK2 (sidekick cell adhesion molecule 2)
- SERPINF1 (serpin family F member 1)
- SIX3 (SIX homeobox 3)
- SKI (SKI proto-oncogene)
- SLC17A7 (solute carrier family 17 member 7)
- SLC17A8 (solute carrier family 17 member 8)
- SLC1A1 (solute carrier family 1 member 1)
- SMARCA4 (SWI/SNF related BAF chromatin remodeling complex subunit ATPase 4)
- SMARCD3 (SWI/SNF related BAF chromatin remodeling complex subunit D3)
- SOX8 (SRY-box transcription factor 8)
- SOX9 (SRY-box transcription factor 9)
- TBC1D32 (TBC1 domain family member 32)
- TFAP2A (transcription factor AP-2 alpha)
- TFAP2B (transcription factor AP-2 beta)
- TGFB2 (transforming growth factor beta 2)
- THY1 (Thy-1 cell surface antigen)
- TOPORS (TOP1 binding arginine/serine rich protein, E3 ubiquitin ligase)
- TSPAN12 (tetraspanin 12)
- TTLL5 (tubulin tyrosine ligase like 5)
- USP45 (ubiquitin specific peptidase 45)
- XRN2 (5'-3' exoribonuclease 2)
- ZHX2 (zinc fingers and homeoboxes 2)
- ZNF513 (zinc finger protein 513)

Exact source: GO:0060041
